GO term: leg disc morphogenesis
Species: Drosophila melanogaster
Database: Gene Ontology annotations
Description: The process in which the anatomical structures derived from the leg disc are generated and organized. This includes the transformation of a leg imaginal disc from a monolayered epithelium in the larvae of holometabolous insects into recognizable adult structures including the leg, coxa and ventral thoracic pleura.
Identifier: GO:0007478
Synonyms: leg disc metamorphosis
Parent terms: is a imaginal disc morphogenesis; part of leg disc development
Child terms with annotated genes: imaginal disc-derived leg morphogenesis (70)
Aspect: biological process
Evidence codes: IEA electronic annotation; IEP expression pattern; IMP mutant phenotype; TAS traceable author statement

Genes annotated directly (5):
- bab1 (bric a brac 1): involved in, IEP PMID:11973274; IEA
- bab2 (bric a brac 2): involved in, IEP PMID:11973274; IEA
- hh (hedgehog): involved in, TAS PMID:11494318
- hop (hopscotch): involved in, IMP PMID:28045022
- N (Notch): involved in, TAS PMID:10625531

Further genes annotated to more specific terms (69):
- btd (buttonhead)
- TfAP-2 (Transcription factor AP-2)
- Lim1 (LIM homeobox 1)
- rn (rotund)
- hyx (hyrax)
- vg (vestigial)
- Sos (Son of sevenless)
- al (aristaless)
- ap (apterous)
- sob (sister of odd and bowl)
- Delta (delta)
- dally (division abnormally delayed)
- wls (wntless)
- drm (drumstick)
- GEFmeso (Guanine nucleotide exchange factor in mesoderm)
- dysf (dysfusion)
- Cyp18a1 (Cytochrome P450 18a1)
- ovo (ovo)
- Rho1 (Rho1)
- rept (reptin)
- Ubx (Ultrabithorax)
- ds (dachsous)
- CG46491 (uncharacterized protein)
- l(3)psg2 (lethal (3) persistent salivary gland 2)
- hth (homothorax)
- ss (spineless)
- lbe (ladybird early)
- Ser (Serrate)
- RhoGAP16F (Rho GTPase activating protein at 16F)
- RhoGAP71E (Rho GTPase activating protein at 71E)
- Mad (Mothers against dpp)
- RhoGEF64C (Rho guanine nucleotide exchange factor at 64C)
- ftz-f1 (ftz transcription factor 1)
- Gug (Grunge)
- CG42674 (uncharacterized protein)
- fj (four-jointed)
- Drak (Death-associated protein kinase related)
- lbl (ladybird late)
- RhoGAP68F (Rho GTPase activating protein at 68F)
- Exn (Ephexin)
- trio (trio)
- Su(dx) (Suppressor of deltex)
- skd (skuld)
- dve (defective proventriculus)
- RhoGAP92B (Rho GTPase activating protein at 92B)
- bowl (brother of odd with entrails limited)
- Pak (p21-activated kinase)
- fng (fringe)
- sd (scalloped)
- odd (odd skipped)
- Cdk8 (Cyclin-dependent kinase 8)
- CycC (Cyclin C)
- RhoGAP15B (Rho GTPase activating protein at 15B)
- RhoGAP19D (Rho GTPase activating protein at 19D)
- kto (kohtalo)
- Med (Medea)
- CG43658 (uncharacterized protein)
- osa (osa)
- Bx (Beadex)
- Sp1 (Sp1)
- Poxn (Pox neuro)
- RhoGAP5A (Rho GTPase activating protein at 5A)
- Dll (Distal-less)
- tsr (twinstar)
- Su(H) (Suppressor of Hairless)
- tgo (tango)
- Pura (Puratrophin-1-like)
- C15 (C15)
- RhoGAP54D (Rho GTPase activating protein at 54D)
